# tics

Organism: Homo sapiens
Source: Harmonizome dataset GeneRIF Biological Term Annotations
Set type: biological term
Association: gene-biological term associations from literature-supported statements describing functions of genes
Measurement: association by literature curation

Genes (14):
- MIR429 (microRNA 429)
- POU5F1 (POU class 5 homeobox 1)
- CD44 (CD44 molecule (IN blood group))
- EPCAM (epithelial cell adhesion molecule)
- COMT (catechol-O-methyltransferase)
- NANOG (Nanog homeobox)
- BDNF (brain derived neurotrophic factor)
- CST6 (cystatin E/M)
- EPAS1 (endothelial PAS domain protein 1)
- MMP14 (matrix metallopeptidase 14)
- RAB15 (RAB15, member RAS oncogene family)
- FGFR2 (fibroblast growth factor receptor 2)
- DRD4 (dopamine receptor D4)
- HDC (histidine decarboxylase)
